# mmu-miR-423-3p

Organism: Mus musculus
Source: DIANA-TarBase v9

Targets supported by HITS-CLIP (205):
Nav1, Epb41l1, Anapc10, Rnf128, Myo1f, Inpp4b, Csf1r, Rhob, Epas1, Nsd1, Psap, Ppfia1, Naa50, Tpp1, Nf1, Creb1, Tiparp, Sh2d4b, Nop56, Ywhag, Msn, Luzp1, Flcn, Lpl, Bbx,
Atrx, Med13l, Cd180, Clec16a, Itga5, Vcp, Fam13b, Chic2, Dnajb14, Zmiz1, Arhgdia, 5031439G07Rik, Midn, Snd1, Arhgef7, Fam20c, Cyba, Taok2, Sephs2, Mtdh, Commd8, Tnfrsf1b, Ern1, Aff4, Huwe1,
Rnf41, Pi4kb, Pum1, Ctss, Slc37a2, Arfgef3, Plekhm1, Fnip2, Bod1l, mt-Nd5, Med15, Ctnnb1, Ankrd28, Ankrd11, Rock1, Scyl2, Ddi2, Hmga2, Cse1l, Fam110a, Ubr4, Tpr, Btk, Rc3h2, Eif4ebp1,
Kat6a, Akna, Ctsl, Mthfr, Nsd2, Prr14l, Pfkp, Camk2d, Stat1, Ubtf, Sh3bp2, Kmt2d, Plec, Cenpn, Rlim, Smarcc2, Immt, Dguok, Hnrnpul2, Pkp4, Mib1, Zfhx3, Fbxo33, Septin11, Larp4b,
Msr1, Otud4, Cnot6, Psma3, Chmp4b, Atp2b1, Sp1, Zdhhc7, Ssh2, Psmd8, Sfxn5, Nras, Erg28, Tmtc3, Cnot2, Tnfrsf11a, Ehd1, Tbc1d9, Mapkapk2, Kctd12, Pik3r1, Ralbp1, Srcap, Inpp5d, Nt5c2,
Srrm2, H2ax, Il10, Rprd2, Rnf150, Kif5b, Dcp1a, Ddx24, Lipe, Cert1, Mbnl1, Myh9, N4bp1, Bltp1, Spen, Nisch, Exoc2, Man2b1, Rbm18, Pik3ap1, Trak1, Ubp1, Slc39a14, Gnaq, Med13,
Vps13d, Gns, Zeb2, Chd4, Abr, Ankrd50, Mbnl2, Dgkz, Pcbp2, Maz, Shprh, Bub3, Fam120a, Rnf31, Iws1, Nanos1, Ppp1r12a, Fastkd3, Tgoln1, S100a4, Phc3, Rpl6, Chd2, Cc2d1b, Rab3gap1,
Golga1, Lrp12, Snap23, Susd6, Slc16a10, Anxa2, Fgd2, Cd93, Arpc1b, Bin1, Dst, Adam17, Mef2d, Dnajb12, Rb1, Bicra, Tardbp, Arid1a, Srgap3, Pip4k2a, Clk2, Atp11c, Slmap, Marcks, Wdfy3,
Ncoa3, Cdk8, Lrp1, Tram1, Arhgap35

Targets supported by HITS-CLIP, qCLASH (8):
- Rtn4 (reticulon 4)
- Kmt2a (lysine (K)-specific methyltransferase 2A)
- Zfp654 (zinc finger protein 654)
- Supt16 (SPT16, facilitates chromatin remodeling subunit)
- Bcl2l11 (BCL2 like 11)
- Ptbp1 (polypyrimidine tract binding protein 1)
- Vars1 (valyl-tRNA synthetase 1)
- Btg2 (BTG anti-proliferation factor 2)

Targets supported by qCLASH (155):
Pcid2, Rrm1, Ttc7, Rbbp7, Ptpn2, Cebpb, Smarcad1, Birc6, Eif4b, Fem1c, Eif3i, Mta2, H4c1, Polr2f, Mylip, Ctso, Prkab1, Efhd2, Ppp2ca, Cth, Pax5, Xpo4, Trim27, Cnpy3, H2bc23,
Prpf4b, Pank1, Eif4a1, Cript, Selenot, Prex1, Slc24a3, Chpf2, Sez6l, Idi1, Ftl1, Mapk1, Tnrc6a, Mark3, Grap, Laptm5, Rpl30, Tm9sf3, Egr1, Arhgef11, Rnf5, Il17a, Nt5dc2, Nedd1, Slc12a6,
Zfp91, Hdac1, Slc38a2, Mettl2, Polr2a, Mxd4, Sf3b1, Faf2, Lars1, Zfyve26, Wdr45b, H4c3, Wbp1l, Cdk5rap2, Sart1, Rad23b, Max, Bms1, Slirp, Lig3, Eef2, Trim25, H4c16, Drap1, Fus,
Arid2, Cebpz, Zfp36, Tgfbr2, Crebbp, Sorl1, Rnf157, Cdk13, Rps6ka4, Rpl10-ps3, Klhl42, Rasal3, Arid5b, Ptprc, Trp53bp2, Ddx5, Prkcb, Pabpc1, Rap2c, Oxsr1, Ddhd2, Snx17, Cds2, Ppp4r2, Cacul1,
Urb2, Hnrnpa1, Rnf167, Pank3, Prpf40a, Ensa, Tmem38b, Lamtor3, Mga, Snx8, Nom1, Sec61a1, Appbp2, Ddx21, Grk1, Ogfod1, Araf, Cep192, H4c2, Atp6v0b, Zfp937, Eef1b2, Rela, Mmab, Gak,
Mllt6, Dock2, Hirip3, Msl1, Pip5k1a, Commd7, Rcc2, Anp32b, Gigyf1, Sdhc, Setd7, Ssrp1, Smg1, Serinc3, Pim1, Ints7, Chchd4, Phip, Tnfsf9, Cdc34, Nfe2l1, Heatr1, Tcerg1, Chchd2, Clspn,
Map2k3, Fubp1, Smg7, Pip5k1c, Helz2
